positive regulation of adenylate cyclase-inhibiting dopamine receptor signaling pathway
Macaca mulatta, Gene Ontology annotations

Any process that activates or increases the frequency, rate or extent of adenylate cyclase-inhibiting dopamine receptor signaling pathway.

Identifier: GO:1904992
Synonyms: positive regulation of dopamine receptor, adenylate cyclase inhibiting pathway; positive regulation of dopamine receptor, adenylyl cyclase inhibiting pathway; positive regulation of inhibition of adenylate cyclase activity by dopamine receptor signalling pathway; up regulation of adenylate cyclase-inhibiting dopamine receptor signaling pathway; up regulation of dopamine receptor, adenylate cyclase inhibiting pathway; up regulation of dopamine receptor, adenylyl cyclase inhibiting pathway
Parent terms: is a positive regulation of dopamine receptor signaling pathway; is a regulation of adenylate cyclase-inhibiting dopamine receptor signaling pathway
Regulates: positively regulates adenylate cyclase-inhibiting dopamine receptor signaling pathway
Aspect: biological process
Evidence codes: IEA electronic annotation

Genes annotated directly (1):
- PRMT5 (protein arginine methyltransferase 5): involved in, IEA
